Pathway: thyroid cancer pathway
Species: Homo sapiens
Database: Rat Genome Database Pathway Ontology annotations
Description: Thyroid cancer refers to one of several types of malignant tumors of the thyroid gland of which papillary thyroid cancer is the most frequent, accounting for almost 80% of all cases. The other types include follicular, medullary and anaplastic.
Identifier: PW:0000698
Synonyms: malignant neoplasm of thyroid gland pathway; malignant tumor of thyroid gland pathway
Parent terms: is a head and neck cancer pathway; is a endocrine gland cancer pathway
Evidence codes: IEA electronic annotation

Genes annotated directly: IEA from KEGG (29):
- KRAS (KRas proto-oncogene, GTPase)
- CTNNB1 (catenin beta 1)
- TPM3 (tropomyosin 3)
- BRAF (B-Raf proto-oncogene, serine/threonine kinase)
- TCF7 (transcription factor 7)
- TP53 (tumor protein p53)
- NRAS (NRAS proto-oncogene, GTPase)
- NTRK1 (neurotrophic receptor tyrosine kinase 1)
- CDH1 (cadherin 1)
- TPR (translocated promoter region, nuclear basket protein)
- TFG (trafficking from ER to golgi regulator)
- RXRG (retinoid X receptor gamma)
- NCOA4 (nuclear receptor coactivator 4)
- MAP2K2 (mitogen-activated protein kinase kinase 2)
- MYC (MYC proto-oncogene, bHLH transcription factor)
- RET (ret proto-oncogene)
- RXRA (retinoid X receptor alpha)
- MAPK3 (mitogen-activated protein kinase 3)
- TCF7L1 (transcription factor 7 like 1)
- TCF7L2 (transcription factor 7 like 2)
- PPARG (peroxisome proliferator activated receptor gamma)
- CCND1 (cyclin D1)
- MAPK1 (mitogen-activated protein kinase 1)
- PAX8 (paired box 8)
- HRAS (HRas proto-oncogene, GTPase)
- RXRB (retinoid X receptor beta)
- LEF1 (lymphoid enhancer binding factor 1)
- MAP2K1 (mitogen-activated protein kinase kinase 1)
- CCDC6 (coiled-coil domain containing 6)
